Disease: craniosynostosis-scoliosis syndrome
Species: Rattus norvegicus
Database: Alliance of Genome Resources disease annotations
Description: A vitamin metabolic disorder characterized by coronal craniosynostosis and thoracolumbar scoliosis, in association with facial dysmorphisms including midface hypoplasia and hypertelorism, and congenital heart disease, mostly atrial septal defect that has material basis in homozygous mutation in the DHRS3 gene on chromosome 1p36, resulting in pathological excess of plasma retinoic acid.
Identifier: DOID:0070691
Synonyms: CRSS
Parent terms: is a vitamin metabolic disorder; is a autosomal recessive disease; is a scoliosis; is a craniosynostosis
Evidence codes: IEA electronic annotation

Associated genes (1):
- Dhrs3 (dehydrogenase/reductase 3): implicated via orthology, IEA based on DHRS3 (Hsa)
